Organism: Homo sapiens
Source: ChEA3 tissue library, pancreas
Content: genes co-expressed with the factor in samples of this tissue

Co-expressed genes (300):
NPM1P39, PGBD3, NDUFAF7, RPS4XP2, NPM1P33, SKA2, RPL7P23, ADAT2, RSRC1, STRBP, AGK, RP11-367G18.2, CCSAP, CSNK2A2, CCDC138, CADM2, RPL7P1, RNASEH1, VXN, RPL7P26, RP11-756P10.3, PAN3, RP11-771F20.1, TADA1, PIAS2,
ZNF286B, AC144530.1, TPI1P2, SRFBP1, GPHRA, ZNF107, IL1RAPL1, RINT1, RPL7AP66, RP11-640N20.6, AC010468.1, NAE1, SAAL1, OSBPL11, PRPS1P2, NAA35, DPYD, RP11-114H23.3, PDSS1, DPH6, BAG4, HNRNPA1P6, HSP90AA2P, BROX, NOG,
TPRG1, PPWD1, RPS4XP1, NUDT19, GRPEL2, CTC-487M23.8, SRGN, PDGFC, TXNL4B, RP11-153M3.1, KRABD4, BCKDHB, CENPQ, MKLN1, GLMN, TRIM55, USP45, CCDC190, BCL10, RP3-461F17.3, GPATCH11, RANBP17, FBXW2, PIGW, DR1,
WDR70, TNFSF4, EXOSC2, UTP15, TTLL5, STRN3, ASTE1, PMS2P5, TCP11L1, MEMO1, AC013470.6, VEGFC, BRCC3, CDIN1, MAK16, RNF138, RP11-466F5.9, DBF4P1, MLLT10, SENP2, AKNAD1, WDR36, AC019097.7, TRA2A, NPM1P9,
SRRM1P2, HTR7P1, RP11-516A11.1, AQR, HSPA14, KCTD9, DDX47, FMR1, TENT2, RP11-38C17.1, UBLCP1, CDKN3, HAUS1, RBM17P4, AP4E1, FBXO28, ATG3, FBXO11, NPM1P11, EIF4EP2, KIAA0825, OFCC1, HSP90AB3P, EPM2A, PDS5B,
NKX3-1, USP13, CBR3, PSMD12, STYX, UBBP4, SPATA6, TXLNG, CAPZA1, NPM1P21, AK5, ZNF280C, RPL7P10, RPL7P36, KATNA1, GPATCH2, ADNP, PBK, LTV1, FANCB, NPM1P19, AHCTF1, MRPS9, TIGIT, ITGB3BP,
HIVEP3, CDC20P1, CENPK, EMCN, RP11-129B9.1, TMSB4X, RANBP9, OFD1P17, S100A5, ZNF254, ZNF652, PDHX, CPSF3, TMSB4XP2, AC022182.2, SEPSECS, TENT4B, TMSB4XP4, RPL5P17, HNRNPA1L3, B3GAT2, RAD51C, RAD52, RPL4P1, QSER1,
CFAP299, EEF1A1P14, WRN, SRR, UBXN2B, AGTPBP1, GDAP2, ZNF57, SBNO1, SUMO1P3, RPL5P14, PGK1P2, BRWD3, NPM1P22, RP5-882O7.4, ORC5, PPIAP31, NPM1P24, C5orf34, CKS2, RP11-134F2.8, PSME2P2, ZNF280B, RP11-146N23.1, SWT1,
ADAM22, CDK7P1, RP11-144L1.8, RBBP5, RP11-395P16.1, R3HDM1, MRPS36P1, NCK1, RAD51AP1P1, ANGEL2, AFG1L, GYG1P1, ASAP1, PALS1, RP11-561B11.1, NOL10, YWHAZP3, NPAT, TLR7, ZNF112, ZFP69, NMD3P1, MTRNR2L7, POLG2, HSP90AA4P,
DCLRE1C, RP11-959F10.4, CSNK1G3, NIP7, SASS6, AKR1C6P, ALG10, NPM1P6, RPS3AP5, CACYBPP2, MTPAP, RPL17P2, GPR21, DCUN1D1, PPIAP6, NPM1P48, HSPE1P4, LRRC37A15P, TSSK4, IL5RA, NPM1P14, RBM26, PSMD5, H2AZP3, BTF3P13,
AC073264.10, RP11-163G10.2, TAF4B, RPS6P25, AC093106.4, CYP4Z1, MRRF, RP11-307P22.1, PPP2R5C, EEF1A1P25, NEK2P4, RP11-646D13.1, DIMT1, RP11-79P5.10, IFIT2, FAM124A, NT5C3AP1, SNRPEP2, RP11-349N19.2, NDUFAF4, SLC7A6OS, TERF2, RPL5P34, ANP32E, RP11-364M6.1,
AC017083.2, COA6, POLE2, SEC22A, TPM4P1, LRR1, TAF1, AC011043.2, AC011841.1, EIF4A1P4, AC017078.1, RP11-309P22.1, SLAIN2, RP11-234B24.6, CTB-167G5.3, TM4SF18, AC073465.3, RFC3, ERCC8, RP11-651P23.2, PPIAL4F, NPM1P38, HCN1, PTER, FBXL13

Transcription factor: AEBP2 (AE binding protein 2)
